Organism: Canis lupus familiaris
Source: Gene Ontology annotations
Aspect: biological process
Evidence codes: IBA biological aspect of ancestor; IEA electronic annotation

Genes annotated directly (1):
- RNF207 (ring finger protein 207): involved in, IBA; IEA

Further genes annotated to more specific terms (1):
- TBX2 (T-box transcription factor 2)

GO term: regulation of heart looping
Any process that modulates the frequency, rate or extent of heart looping.
Identifier: GO:1901207
Synonyms: regulation of cardiac looping
Parent terms: is a regulation of morphogenesis of an epithelium
Regulates: regulates heart looping
Child terms with annotated genes: negative regulation of heart looping (1)
